Organism: Homo sapiens
Source: miEAA, NPInter precursor

microRNAs (1):
- hsa-mir-4508

microRNA set: SAFB2
